Organism: Caenorhabditis elegans
Source: WormBase phenotype annotations

Genes whose perturbation gives this phenotype (12):
- apr-1 (Adenomatous polyposis coli protein;Adenomatous polyposis coli protein-related protein 1): (allele) WBPaper00003991
- 21ur-2256 (ncRNA): (allele) WBPaper00032244
- 21ur-7052 (ncRNA): (allele) WBPaper00032244
- 21ur-6217 (ncRNA): (allele) WBPaper00032244
- 21ur-6759 (ncRNA): (allele) WBPaper00032244
- eps-8 (SAM domain-containing protein;SH3 domain-containing protein): (allele) WBPaper00032244
- spon-1 (Spondin-1): (allele) WBPaper00032007
- 21ur-14503 (ncRNA): (allele) WBPaper00032244
- 21ur-2705 (ncRNA): (allele) WBPaper00032244
- Y57G11C.t1 (tRNA-His): (allele) WBPaper00032244
- 21ur-12336 (ncRNA): (allele) WBPaper00032244
- 21ur-9109 (ncRNA): (allele) WBPaper00032244

Phenotype: body elongation retracted
Embryos retract after the embryonic elongation process.
Identifier: WBPhenotype:0001521
Parent terms: is a embryonic development variant
